Kinase: CAMK2A (calcium/calmodulin dependent protein kinase II alpha)
Organism: Homo sapiens
Source: PTMsigDB
Category: kinase substrate sites curated by PhosphoSitePlus

Substrates and sites (64):
- BECN1 (beclin 1): S96; S93; S90
- DAGLA (diacylglycerol lipase alpha): S782; S808
- STMN1 (stathmin 1): S16
- SLC1A3 (solute carrier family 1 member 3): T26; T37
- CTNNB1 (catenin beta 1): S552; T332; T472
- CD44 (CD44 molecule (IN blood group)): S706
- KCNJ11 (potassium inwardly rectifying channel subfamily J member 11): T180; T224
- ID1 (inhibitor of DNA binding 1): S36
- CACNA1H (calcium voltage-gated channel subunit alpha1 H): S1198
- DLGAP1 (DLG associated protein 1): S44
- CDKN1B (cyclin dependent kinase inhibitor 1B): S10
- SNCA (synuclein alpha): S129
- CAMK2A (calcium/calmodulin dependent protein kinase II alpha): T286; T305; T306; T286
- KIF3A (kinesin family member 3A): S687
- ESPL1 (extra spindle pole bodies like 1, separase): S1501
- IL6ST (interleukin 6 cytokine family signal transducer): S782
- ETS1 (ETS proto-oncogene 1, transcription factor): S285; S282; S257; S251
- SPR (sepiapterin reductase): S213
- GRIA1 (glutamate ionotropic receptor AMPA type subunit 1): S567
- ETS2 (ETS proto-oncogene 2, transcription factor): S310; S313; S246
- VIM (vimentin): S83
- TH (tyrosine hydroxylase): S35; S19; S44; S71; S19; S40; S19
- RRAD (RRAD, Ras related glycolysis inhibitor and calcium channel regulator): S273
- HDAC5 (histone deacetylase 5): S498; S259
- HSF1 (heat shock transcription factor 1): S230
- PLN (phospholamban): T17
- ITGB1BP1 (integrin subunit beta 1 binding protein 1): T38
- RYR2 (ryanodine receptor 2): S2814; S2808
- TCAP (titin-cap): S157; S161
- NCOR2 (nuclear receptor corepressor 2): S2426; S2453
- GRIN2B (glutamate ionotropic receptor NMDA type subunit 2B): S1303
- SLN (sarcolipin): T5
- CHAT (choline O-acetyltransferase): T456
- GRIN2A (glutamate ionotropic receptor NMDA type subunit 2A): S1459
- CLCN3 (Cl-/H+ antiporter 3): S109
- RCHY1 (ring finger and CHY zinc finger domain containing 1): T154; S155
- FLNA (filamin A): S2523
- OPRM1 (opioid receptor mu 1): S268
- PPP1R14A (protein phosphatase 1 regulatory inhibitor subunit 14A): S130
- SCN5A (sodium voltage-gated channel alpha subunit 5): T455; S484; S457; S12; S61; S464; S571; S528; S497; S1925; S510; S11; S577; S1934; S539; S516; S460; S483; T17; S1920; S1885; S667; S20; S1937; S1865; S2007; S1503; S471; S1998; S1003; T570; S664; S42; S499
- KCNQ2 (potassium voltage-gated channel subfamily Q member 2): S438
- SLC6A4 (solute carrier family 6 member 4): S13
- SMAD2 (SMAD family member 2): S260; S110; S240
- GFPT1 (glutamine--fructose-6-phosphate transaminase 1): S261
- NOX5 (NADPH oxidase 5): S498; S475; S659; S502; T494
- ALOX5 (arachidonate 5-lipoxygenase): S272
- SPTBN4 (spectrin beta, non-erythrocytic 4): S2254
- ITGB1 (integrin subunit beta 1): T788; T789
- DLG4 (discs large MAGUK scaffold protein 4): S73
- HRH1 (histamine receptor H1): T142; S398; S396; T140
- AKAP5 (A-kinase anchoring protein 5): S92; T87
- PPP2R2B (protein phosphatase 2 regulatory subunit Bbeta): S22; S20; S21
- SCN8A (sodium voltage-gated channel alpha subunit 8): T642; S541; S561; S641
- GLO1 (glyoxalase I): T107
- NR1I2 (nuclear receptor subfamily 1 group I member 2): T290
- FBXO43 (F-box protein 43): T234
- ITPKA (inositol-trisphosphate 3-kinase A): T311
- PLCB3 (phospholipase C beta 3): S537
- SRF (serum response factor): S103
- KCND1 (potassium voltage-gated channel subfamily D member 1): S555
- PTTG1 (PTTG1 regulator of sister chromatid separation, securin): S31; S89; T66; S87
- CYLD (CYLD lysine 63 deubiquitinase): S362; S418; S772
- CARD11 (caspase recruitment domain family member 11): S116
- MAPT (microtubule associated protein tau): S262; S416
